Organism: Gallus gallus
Source: Gene Ontology annotations
Aspect: molecular function
Evidence codes: IBA biological aspect of ancestor; IEA electronic annotation

Genes annotated directly (2):
- GUF1 (GUF1 homolog, GTPase): enables, IBA
- SMIM4 (small integral membrane protein 4): enables, IEA

Further genes annotated to more specific terms (4):
- MPV17L2
- GTPBP10 (GTP binding protein 10)
- MALSU1
- NDUFAB1 (NADH:ubiquinone oxidoreductase subunit AB1)

GO term: mitochondrial ribosome binding
Binding to a mitochondrial ribosome.
Identifier: GO:0097177
Parent terms: is a ribosome binding
Child terms with annotated genes: mitochondrial large ribosomal subunit binding (4)
